Distal lower limb muscle weakness
Homo sapiens, Enrichr library DisGeNET

Set type: genes associated with a disease
Resource: https://www.disgenet.org

Genes (11):
GJB1 DYNC1H1 PNPLA6 HSPB3 MYOT TPM3 HSPB1 HSPB8 NEFL TCAP FGD4
